# phosphatidylinositol-4,5-bisphosphate 4-phosphatase activity

Organism: Gallus gallus
Source: Gene Ontology annotations
Aspect: molecular function
Evidence codes: IBA biological aspect of ancestor; IEA electronic annotation

Catalysis of the reaction: 1-phosphatidyl-1D-myo-inositol 4,5-bisphosphate + H2O = 1-phosphatidyl-1D-myo-inositol 3-phosphate + phosphate.

Genes annotated directly (2):
- PIP4P1 (phosphatidylinositol-4,5-bisphosphate 4-phosphatase 1): enables, IEA; IBA
- TMEM55A (transmembrane protein 55A): enables, IEA

Identifier: GO:0034597
Synonyms: 1-phosphatidyl-1D-myo-inositol-4,5-bisphosphate 4-phosphohydrolase activity; phosphatidyl-myo-inositol-4,5-bisphosphate 4-phosphohydrolase activity
Parent terms: is a phosphatidylinositol phosphate 4-phosphatase activity; is a phosphatidylinositol-4,5-bisphosphate phosphatase activity
